Organism: Homo sapiens
Source: Rat Genome Database disease ontology annotations
Evidence codes: IAGP association of genotype and phenotype

Genes annotated directly (1):
- TMEM222 (transmembrane protein 222): IAGP from ClinVar; IAGP from OMIM; IAGP from ClinVar PMID:25741868

Disease: NEURODEVELOPMENTAL DISORDER WITH MOTOR AND SPEECH DELAY AND BEHAVIORAL ABNORMALITIES
This disease is an autosomal recessive disorder characterized by global developmental delay apparent from early childhood.
Identifier: DOID:9002095
Synonyms: NEDMOSBA
Parent terms: is a Neurodevelopmental Disorders
